Organism: Homo sapiens
Source: DSigDB
Evidence: PubChem bioassay activity

Targets (4):
- AHR (aryl hydrocarbon receptor): Potency 14.1254 uM
- NFE2L2 (NFE2 like bZIP transcription factor 2): Potency 3.0638 uM; Potency 9.6885 uM
- NR1I2 (nuclear receptor subfamily 1 group I member 2): Potency 28.1838 uM
- THRB (thyroid hormone receptor beta): Potency 100.0 uM; Potency 112.202 uM

Compound: 1-(Phenylazo)-2-naphthol
